YUANHUADINE
Homo sapiens, DGIdb

Targets (5):
- EGFR (epidermal growth factor receptor): DTC
- MAPK1 (mitogen-activated protein kinase 1): DTC
- MAPK3 (mitogen-activated protein kinase 3): DTC
- MET (MET proto-oncogene, receptor tyrosine kinase): DTC
- MTOR (mechanistic target of rapamycin kinase): DTC
